# PMC6538374-elife-45672-supp3.xlsx-DEGs-Genes Expressed At Lower Levels In SMARCB1 KD Cells AR

Organism: Homo sapiens
Source: Enrichr library Rummagene transcription factors
Set type: gene sets mined from supplementary tables of open-access papers
Resource: https://rummagene.com/

Genes (38):
PAX7, FOLR1, CACNA2D4, IL1RAPL1, ZEB2, CDH2, TLR4, PRSS33, IP6K3, ADAM28, PAX6, OTOF, CYP26C1, ARHGEF38, SLC38A8, NOS2, TRIM29, PAX3, SCUBE1, ATP13A4, DMBX1, FOXG1, DLK1, LHX2, BCHE,
VCAM1, KCNH5, CDH23, EDN3, DCC, DIPK1C, COL2A1, ANGPT2, VWF, APLNR, GRP, OTOGL, WNT5B

Study: PMC6538374
